GO term: SNAP receptor activity
Species: Arabidopsis thaliana
Database: Gene Ontology annotations
Description: Acting as a marker to identify a membrane and interacting selectively with one or more SNAREs on another membrane to mediate membrane fusion.
Identifier: GO:0005484
Synonyms: SNARE
Parent terms: is a protein-macromolecule adaptor activity; part of fusogenic activity
Aspect: molecular function
Evidence codes: IBA biological aspect of ancestor; IDA direct assay; IEA electronic annotation; IMP mutant phenotype; IPI physical interaction; ISS sequence or structural similarity; NAS non-traceable author statement; TAS traceable author statement

Genes annotated directly (27):
- AT1G08350 (Endomembrane protein 70 protein family): enables, IPI with NCBI_gi:1184165, NCBI_gi:5731763, NCBI_gi:5731764 PMID:11591731
- ATBET12 (Target SNARE coiled-coil domain protein): enables, NAS PMID:11115874
- AtSec20 (Sec20 family protein): enables, IEA
- NPSN11 (Putative plant snare 11): enables, IEA; IBA; ISS PMID:12068098
- SNAP29 (synaptosomal-associated protein SNAP25-like 29): enables, IEA; ISS PMID:11115874
- SNAP30 (soluble N-ethylmaleimide-sensitive factor adaptor protein 30): enables, IEA; ISS PMID:11115874
- SNAP33 (soluble N-ethylmaleimide-sensitive factor adaptor protein 33): enables, IEA; ISS PMID:11115874
- SYP111 (syntaxin of plants 111): enables, TAS PMID:11115874; IEA; IBA
- SYP112 (syntaxin of plants 112): enables, TAS PMID:11115874; IEA; IBA
- SYP121 (syntaxin of plants 121): enables, TAS PMID:11115874; IEA; IBA
- SYP122 (syntaxin of plants 122): enables, TAS PMID:11115874; IEA; IBA
- SYP123 (syntaxin of plants 123): enables, TAS PMID:11115874; IEA; IBA
- SYP124 (syntaxin of plants 124): enables, TAS PMID:11115874; IEA; IBA
- SYP125 (syntaxin of plants 125): enables, TAS PMID:11115874; IEA; IBA
- SYP131 (syntaxin of plants 131): enables, TAS PMID:11115874; IEA; IBA
- SYP132 (syntaxin of plants 132): enables, TAS PMID:11115874; IEA; IBA
- SYP21 (syntaxin of plants 21): enables, IDA PMID:10504581; TAS PMID:11115874; IMP PMID:7638178; IEA; 1 more
- SYP23 (syntaxin of plants 23): enables, TAS PMID:11115874; IEA; IBA
- SYP31 (syntaxin of plants 31): enables, TAS PMID:11115874; IEA; IBA
- SYP32 (syntaxin of plants 32): enables, TAS PMID:11115874; IEA; IBA
- SYP41 (syntaxin of plants 41): enables, TAS PMID:11115874; IEA; IBA
- SYP42 (syntaxin of plants 42): enables, TAS PMID:11115874; IEA; IBA
- SYP43 (syntaxin of plants 43): enables, TAS PMID:11115874; IEA; IBA
- SYP51 (syntaxin of plants 51): enables, TAS PMID:11115874; IEA; IBA
- SYP52 (syntaxin of plants 52): enables, TAS PMID:11115874; IEA; IBA
- SYP61 (syntaxin of plants 61): enables, TAS PMID:11115874; IEA; IBA
- VAM3 (Syntaxin/t-SNARE family protein): enables, TAS PMID:11115874; IEA; IBA

Genes annotated directly: enables, IBA (20):
AT1G16225, AT1G16230, AT1G54110, ATSYP24, ATYKT62, GOS11, GOS12, SAR1, SYP81, VAMP711, VAMP712, VAMP713, VAMP714, VAMP721, VAMP723, VAMP724, VAMP725, VAMP726, VAMP727, YKT61

Genes annotated directly: enables, IEA; IBA (12):
- AT5G52270 (SNARE-like superfamily protein)
- MEMB11 (membrin 11)
- MEMB12 (membrin 12)
- NPSN12 (Putative plant snare 12)
- NPSN13 (Putative plant snare 13)
- SEC22 (Synaptobrevin family protein)
- SGR4 (Vesicle transport v-SNARE family protein)
- SYP71 (syntaxin of plants 71)
- SYP72 (syntaxin of plants 72)
- SYP73 (syntaxin of plants 73)
- VTI13 (vesicle transport V-snare 13)
- VTI1B (Vesicle transport v-SNARE family protein)
